GO term: alpha-1,6-mannosylglycoprotein 6-beta-N-acetylglucosaminyltransferase activity
Species: Bos taurus
Database: Gene Ontology annotations
Description: Catalysis of the reaction: UDP-N-acetyl-D-glucosamine + N-acetyl-beta-D-glucosaminyl-1,2-alpha-D-mannosyl-1,3(6)-(N-acetyl-beta-D-glucosaminyl-1,2-alpha-D-mannosyl,1,6(3))-beta-D-mannosyl-1,4-N-acetyl-beta-D-glucosaminyl-R = UDP + N-acetyl-beta-D-glucosaminyl-1,2-(N-acetyl-beta-D-glucosaminyl-1,6)-1,2-alpha-D-mannosyl-1,3(6)-(N-acetyl-beta-D-glucosaminyl-1,2-alpha-D-mannosyl-1,6(3))-beta-D-mannosyl-1,4-N-acetyl-beta-D-glucosaminyl-R. Only branched mannose glycopeptides with non-reducing N-acetylglucosamine terminal residues act as acceptors.
Identifier: GO:0030144
Synonyms: alpha-1,3(6)-mannosylglycoprotein beta-1,6-N-acetylglucosaminyltransferase activity; alpha-1,6-mannosyl-glycoprotein 6-beta-N-acetylglucosaminyltransferase activity
Parent terms: is a acetylglucosaminyltransferase activity; is a catalytic activity, acting on a glycoprotein
Aspect: molecular function
Evidence codes: IEA electronic annotation

Genes annotated directly (2):
- MGAT5 (alpha-1,6-mannosylglycoprotein 6-beta-N-acetylglucosaminyltransferase): enables, IEA
- MGAT5B (alpha-1,6-mannosylglycoprotein 6-beta-N-acetylglucosaminyltransferase B): enables, IEA
